Organism: Homo sapiens
Source: BloodGen3 blood transcription modules
Method: co-expression across 16 blood transcriptome conditions

Genes (36):
- ABLIM3 (actin binding LIM protein family member 3)
- TSPAN33 (tetraspanin 33)
- GNG11 (G protein subunit gamma 11)
- GP9 (glycoprotein IX platelet)
- PTGS1 (prostaglandin-endoperoxide synthase 1)
- MYL9 (myosin light chain 9)
- ABCC3 (ATP binding cassette subfamily C member 3)
- AQP10 (aquaporin 10)
- CALD1 (caldesmon 1)
- SEPTIN5
- PROS1 (protein S)
- ITGA2B (integrin subunit alpha 2b)
- TREML1 (triggering receptor expressed on myeloid cells like 1)
- PARVB (parvin beta)
- MTURN (maturin, neural progenitor differentiation regulator homolog)
- ALOX12 (arachidonate 12-lipoxygenase, 12S type)
- ITGB3 (integrin subunit beta 3)
- TSPAN9 (tetraspanin 9)
- NRGN (neurogranin)
- GUCY1A1 (guanylate cyclase 1 soluble subunit alpha 1)
- PPBP (pro-platelet basic protein)
- MPL (MPL proto-oncogene, thrombopoietin receptor)
- F13A1 (coagulation factor XIII A chain)
- VWF (von Willebrand factor)
- SH3BGRL2 (SH3 domain binding glutamate rich protein like 2)
- HS.552264
- CTDSPL (CTD small phosphatase like)
- ESAM (endothelial cell adhesion molecule)
- TNFSF4 (TNF superfamily member 4)
- CMTM5 (CKLF like MARVEL transmembrane domain containing 5)
- CTTN (cortactin)
- LY6G6F (lymphocyte antigen 6 family member G6F)
- PDE5A (phosphodiesterase 5A)
- JAM3 (junctional adhesion molecule 3)
- ITGB5 (integrin subunit beta 5)
- PVALB (parvalbumin)

Module: M8.2 Prostanoids
Module aggregate: A34
